Organism: Homo sapiens
Source: DisGeNET, all sources
Class: Disease or Syndrome

Score 0.3 or more (20):
- FGFR1 (fibroblast growth factor receptor 1)
- FGFR2 (fibroblast growth factor receptor 2)
- MSX2 (msh homeobox 2)
- NELL1 (neural EGFL like 1)
- TWIST1 (twist family bHLH transcription factor 1)
- EFNB1 (ephrin B1)
- TCF12 (transcription factor 12)
- ERF (ETS2 repressor factor)
- SMAD6 (SMAD family member 6)
- ZIC1 (Zic family zinc finger 1)
- ALX4 (ALX homeobox 4)
- WDR35 (WD repeat domain 35)
- IFT122 (intraflagellar transport 122)
- ZNF462 (zinc finger protein 462)
- RUNX2 (RUNX family transcription factor 2)
- BMP2 (bone morphogenetic protein 2)
- BBS9 (Bardet-Biedl syndrome 9)
- EZH2 (enhancer of zeste 2 polycomb repressive complex 2 subunit)
- MN1 (MN1 proto-oncogene, transcriptional regulator)
- FREM1 (FRAS1 related extracellular matrix 1)

Score 0.1 to 0.3 (108):
- AXIN2 (axin 2)
- FGFR3 (fibroblast growth factor receptor 3)
- GLI3 (GLI family zinc finger 3)
- POR (cytochrome p450 oxidoreductase)
- CDC45 (cell division cycle 45)
- RAB23 (RAB23, member RAS oncogene family)
- IL11RA (interleukin 11 receptor subunit alpha)
- CYP26B1 (cytochrome P450 family 26 subfamily B member 1)
- ATR (ATR checkpoint kinase)
- FBN1 (fibrillin 1)
- FLNA (filamin A)
- LRP5 (LDL receptor related protein 5)
- PHEX (phosphate regulating endopeptidase X-linked)
- PTEN (phosphatase and tensin homolog)
- SMO (smoothened, frizzled class receptor)
- STAT3 (signal transducer and activator of transcription 3)
- TNFSF11 (TNF superfamily member 11)
- RSPRY1 (ring finger and SPRY domain containing 1)
- AKT1 (AKT serine/threonine kinase 1)
- ALPL (alkaline phosphatase, biomineralization associated)
- ARR3 (arrestin 3)
- CASR (calcium sensing receptor)
- CD19 (CD19 molecule)
- CDC6 (cell division cycle 6)
- CDH11 (cadherin 11)
- CENPE (centromere protein E)
- CLCN7 (Cl-/H+ antiporter 7)
- COL10A1 (collagen type X alpha 1 chain)
- CXADR (CXADR cell adhesion molecule)
- DMP1 (dentin matrix acidic phosphoprotein 1)
- DPH1 (diphthamide biosynthesis 1)
- MEGF8 (multiple EGF like domains 8)
- ERCC2 (ERCC excision repair 2, TFIIH core complex helicase subunit)
- ERCC3 (ERCC excision repair 3, TFIIH core complex helicase subunit)
- FLNB (filamin B)
- GRIN2B (glutamate ionotropic receptor NMDA type subunit 2B)
- GTF2E2 (general transcription factor IIE subunit 2)
- H3-3A (H3.3 histone A)
- HNRNPK (heterogeneous nuclear ribonucleoprotein K)
- IL6 (interleukin 6)
- LIG4 (DNA ligase 4)
- NFIX (nuclear factor I X)
- NPR2 (natriuretic peptide receptor 2)
- ORC1 (origin recognition complex subunit 1)
- ORC4 (origin recognition complex subunit 4)
- PCNT (pericentrin)
- ENPP1 (ectonucleotide pyrophosphatase/phosphodiesterase 1)
- PPP1CB (protein phosphatase 1 catalytic subunit beta)
- PPP3CA (protein phosphatase 3 catalytic subunit alpha)
- PRKAR1A (protein kinase cAMP-dependent type I regulatory subunit alpha)
- MASP1 (MBL associated serine protease 1)
- TAS2R38 (taste 2 receptor member 38)
- RBBP8 (RB binding protein 8, endonuclease)
- SKI (SKI proto-oncogene)
- SON (SON DNA and RNA binding protein)
- SPG7 (SPG7 matrix AAA peptidase subunit, paraplegin)
- MAP3K7 (mitogen-activated protein kinase kinase kinase 7)
- TGFBR1 (transforming growth factor beta receptor 1)
- TGFBR2 (transforming growth factor beta receptor 2)
- TNF (tumor necrosis factor)
- TRPS1 (transcriptional repressor GATA binding 1)
- SLC35A2 (solute carrier family 35 member A2)
- RNF113A (ring finger protein 113A)
- KAT6A (lysine acetyltransferase 6A)
- ADAMTS3 (ADAM metallopeptidase with thrombospondin type 1 motif 3)
- MED12 (mediator complex subunit 12)
- NR1I3 (nuclear receptor subfamily 1 group I member 3)
- SLC12A6 (solute carrier family 12 member 6)
- HUWE1 (HECT, UBA and WWE domain containing E3 ubiquitin protein ligase 1)
- GPC6 (glypican 6)
- TRIM13 (tripartite motif containing 13)
- TRAIP (TRAF interacting protein)
- APC2 (APC regulator of Wnt signaling pathway 2)
- TCIRG1 (T cell immune regulator 1, ATPase H+ transporting V0 subunit a3)
- COLEC10 (collectin subfamily member 10)
- PLK4 (polo like kinase 4)
- TLK2 (tousled like kinase 2)
- CEP152 (centrosomal protein 152)
- SPECC1L (sperm antigen with calponin homology and coiled-coil domains 1 like)
- LEMD3 (LEM domain containing 3)
- ORC6 (origin recognition complex subunit 6)
- RTTN (rotatin)
- SETD2 (SET domain containing 2, histone lysine methyltransferase)
- SNX10 (sorting nexin 10)
- PSAT1 (phosphoserine aminotransferase 1)
- DONSON (DNA replication fork stabilization factor DONSON)
- GMNN (geminin DNA replication inhibitor)
- IFT52 (intraflagellar transport 52)
- MAGEL2 (MAGE family member L2)
- NSUN2 (NOP2/Sun RNA methyltransferase 2)
- CPAP (centrosome assembly and centriole elongation protein)
- WDR19 (WD repeat domain 19)
- SLC39A8 (solute carrier family 39 member 8)
- NSD1 (nuclear receptor binding SET domain protein 1)
- COLEC11 (collectin subfamily member 11)
- GNPTAB (N-acetylglucosamine-1-phosphate transferase subunits alpha and beta)
- FAT4 (FAT atypical cadherin 4)
- SLC2A10 (solute carrier family 2 member 10)
- CDT1 (chromatin licensing and DNA replication factor 1)
- ATRIP (ATR interacting protein)
- SCARF2 (scavenger receptor class F member 2)
- IFT43 (intraflagellar transport 43)
- MPLKIP (M-phase specific PLK1 interacting protein)
- B3GLCT (beta 3-glucosyltransferase)
- CCBE1 (collagen and calcium binding EGF domains 1)
- ESCO2 (establishment of sister chromatid cohesion N-acetyltransferase 2)
- GTF2H5 (general transcription factor IIH subunit 5)
- CXADRP1 (CXADR pseudogene 1)

Score below 0.1, mostly text-mined (360):
POSTN IL4 MMP9 IFNG IL13 MUC5AC SCGB1A1 CFTR IL5 IL10 IL17A RNASE3 TLR9 JAG1 CAMP IL1A IL1B CXCL8 KRAS PDGFRA PTGDS S100A7 S100A8 SPINK5 SIRT1
ZMYND10 TSLP AHR BDNF CHI3L1 CLC CRK CRP MAPK14 CSF2 CYP2B6 CYP26A1 DEFB4A EFNA4 EGFR FGF4 FGF8 FGF9 GJA1 GJB2 GPC3 HGF HLA-DRB1 HMGB1 IGF1R
IL2 IL6ST LAMB1 LYZ MMP1 GNE NT5E TNFRSF11B OSM SLC26A4 ABCB1 MAPK1 S100A9 S100A12 SNAI1 SPP1 TLR2 AIMP2 SHOC2 KMT2D NOG RECQL4 GRAP2 NDRG1 AHSA1
MMRN1 KAT6B RNF19A POLDIP2 HPGDS IL19 IL22 MYDGF IFIH1 IL25 MUC5B DEFB4B AGER AGT AGTR1 ALOX5 ALOX5AP ALOX15 ALX3 ANK1 ANXA6 ANXA7 AOAH AQP5 ARG1
ARG2 ARSA ATP12A ATP4A AZGP1 BAX CCND1 BCL2 TNFRSF17 BGLAP BMP6 BMPR1A CAD CALM1 CALM2 CALM3 CASP3 CAV1 SERPINH1 KRIT1 CD8A CD34 CD52 CFL1 COL17A1
CPB2 CST1 CST3 CSTA CCN2 CTLA4 CYP11B1 CYP24A1 DDX5 DLX5 DMBT1 DNAH5 DNASE1 DPP4 RCAN1 DSG3 DUSP4 EGF EGR2 EPHA1 ERBB2 F2RL1 F3 ACSL3 FCGR3A
FES FGF2 FGF3 FGF14 FGFR4 GAD2 GATA3 GDF2 GH1 GJB1 GLI1 GLP1R GNAS GNB3 GPC1 GRK5 CXCL1 GZMB H2AX MNX1 HLA-DQA1 HLA-DQB1 HOXD13 HSD11B1 HSPA4
IGF1 IGH IGHD IHH IL6R IL9 IL9R IL11 IL15 TNFRSF9 CXCL10 IRF6 IRS1 ITGA3 JAK1 KCNMA1 L1CAM LBP LCN2 LDLR LMNA LMX1B LRPAP1 LTF CD180
SMAD3 MET MRC1 MT-CO2 MUC7 MYB NFKBIA NGF NHS NOS1 NOS3 NPY NPPC NTRK1 OMP PRDX1 PCDH1 PGA5 PIK3CA PIK3CB PIK3CD PIK3CG PIN1 PLA2G1B PLA2G2A
PLAT PLG PRRX1 POMC PRG2 MAPK8 KLK6 PTGER4 PTGS2 PTH2R PTPN11 PTPRO RAF1 REN ROS1 RPE65 SCN4A CCL5 CCL18 CCL21 CCL25 CXCL6 CXCL5 SDC1 SFRP4
SFTPB SFTPD SIPA1 SMN1 SMN2 SPARC SPRR1B SPRR2A TAP1 TAP2 TAPBP TFF1 TGFA TGFB2 TLR3 TNNI3 UVRAG VCAM1 VDR VIM TRPV1 VWF ALX1 SMC1A PLA2G10
MMP23A PRKRA TP63 IL36R NR1I2 TRPA1 IL33R CARTPT FGFBP1 CST8 LRPPRC SPRY1 TFG CCL26 KHDRBS1 POLD3 CYSLTR1 GJB6 MORF4 CKAP4 NUDT6 PTGDR2 MED13L PART1 PARS2
B3GAT3 PLA2G2D AGO2 IL37 AHDC1 ADAMDEC1 SGSM3 IGHV3OR16-7 IGHV3-69-1 SLC25A24 DUOX2 NOX4 TAS2R13 IRAK4 TLR7 BPIFA1 SCARA3 RAB14 RASD1 FGFRL1 DUOX1 SLC52A1 SOX6 CHD7 KCNQ5
GATAD2B TRPV4 CRLF2 NOD2 TINAGL1 FNDC3B BCL11B CAMKMT MAP1LC3B MXD3 BCL2L12 PPP1R9B GFM1 IL33 GLCCI1 NLRP3 SCGB3A2 LRRK2 CST9 RBM45 TAS2R20 IFNL3 CPP MIR146A MIR150
RGS21 PGA3 PGA4 SFTPA1 SFTPA2 OCLN MIR4492 LOC102723407 LOC102724971 MTCO2P12

Disease: Craniosynostosis
UMLS: C0010278
